Gene list: arrhythmogenic right ventricular cardiomyopathy
Species: Homo sapiens
Database: Harmonizome dataset DISEASES Curated Gene-Disease Association Evidence Scores
Description: An intrinsic cardiomyopathy that is characterized by hypokinetic areas involving the free wall of the right ventricle, with fibrofatty replacement of the right ventricular myocardium, with associated arrhythmias originating in the right ventricle. (Human Disease Ontology, DOID_0050431)
Set type: disease
Association: gene-disease associations by integrating evidence from manual literature curation
Measurement: association by literature curation

Genes (8):
TGFB3 PKP2 DSG2 JUP TMEM43 RYR2 DSC2 DSP
